Organism: Drosophila melanogaster
Source: Gene Ontology annotations
Aspect: molecular function
Evidence codes: ISS sequence or structural similarity

Genes annotated directly (1):
- NitFhit (Nitrilase and fragile histidine triad fusion protein): enables, ISS; ISS PMID:9671749

GO term: deaminated glutathione amidase activity
Catalysis of the reaction: N-(4-oxoglutarate)-L-cysteinylglycine + H2O = 2-oxoglutarate + L-cysteinylglycine.
Identifier: GO:0110050
Parent terms: is a hydrolase activity, acting on carbon-nitrogen (but not peptide) bonds, in linear amides
